microRNA set: FXN
Species: Homo sapiens
Database: miEAA, miRTarBase mature

microRNAs (108):
- hsa-miR-30a-3p
- hsa-miR-342-5p
- hsa-miR-6082
- hsa-miR-203b-3p
- hsa-miR-6819-5p
- hsa-let-7g-5p
- hsa-miR-6808-5p
- hsa-miR-4651
- hsa-miR-199a-3p
- hsa-miR-6741-3p
- hsa-miR-940
- hsa-miR-5692b
- hsa-miR-4500
- hsa-miR-3663-5p
- hsa-miR-6787-5p
- hsa-miR-4638-5p
- hsa-let-7b-5p
- hsa-miR-663a
- hsa-miR-6506-5p
- hsa-miR-4458
- hsa-miR-7158-3p
- hsa-miR-3165
- hsa-miR-559
- hsa-miR-3612
- hsa-miR-4284
- hsa-miR-8066
- hsa-miR-6893-5p
- hsa-miR-3662
- hsa-miR-4726-3p
- hsa-miR-374b-5p
- hsa-miR-124-3p
- hsa-miR-6744-3p
- hsa-miR-4757-5p
- hsa-miR-374a-5p
- hsa-miR-650
- hsa-miR-100-5p
- hsa-miR-1908-5p
- hsa-miR-6747-5p
- hsa-miR-589-5p
- hsa-miR-370-5p
- hsa-miR-4772-3p
- hsa-miR-545-5p
- hsa-miR-1307-3p
- hsa-miR-6737-5p
- hsa-miR-212-5p
- hsa-miR-4738-3p
- hsa-miR-193b-5p
- hsa-miR-548c-3p
- hsa-miR-3129-5p
- hsa-miR-98-5p
- hsa-miR-369-3p
- hsa-miR-2681-5p
- hsa-miR-222-5p
- hsa-miR-3934-5p
- hsa-miR-202-3p
- hsa-miR-6790-3p
- hsa-miR-500b-3p
- hsa-miR-658
- hsa-miR-1827
- hsa-miR-936
- hsa-miR-5692c
- hsa-miR-519d-5p
- hsa-miR-6866-5p
- hsa-miR-620
- hsa-miR-624-3p
- hsa-miR-4536-5p
- hsa-let-7e-5p
- hsa-let-7c-5p
- hsa-miR-6812-5p
- hsa-miR-30e-3p
- hsa-let-7i-5p
- hsa-miR-4680-5p
- hsa-miR-6778-3p
- hsa-miR-608
- hsa-let-7a-5p
- hsa-let-7f-5p
- hsa-miR-4740-3p
- hsa-miR-378a-5p
- hsa-miR-6821-3p
- hsa-miR-4635
- hsa-miR-1270
- hsa-let-7d-5p
- hsa-miR-7153-3p
- hsa-miR-619-5p
- hsa-miR-299-3p
- hsa-miR-30d-3p
- hsa-miR-3665
- hsa-miR-125a-3p
- hsa-miR-640
- hsa-miR-4736
- hsa-miR-1193
- hsa-miR-6131
- hsa-miR-4664-5p
- hsa-miR-6878-3p
- hsa-miR-1224-3p
- hsa-miR-6890-3p
- hsa-miR-145-5p
- hsa-miR-764
- hsa-miR-522-3p
- hsa-miR-6813-3p
- hsa-miR-6742-5p
- hsa-miR-199b-3p
- hsa-miR-506-3p
- hsa-miR-1304-3p
- hsa-miR-8056
- hsa-miR-935
- hsa-miR-411-5p
- hsa-miR-1252-3p
